cadmium response variant
Caenorhabditis elegans, WormBase phenotype annotations

Animals exhibit variations in their response to cadmium compared to that observed in control animals.

Identifier: WBPhenotype:0001653
Parent terms: is a metal response variant
Child terms with annotated genes: cadmium resistant (11); cadmium hypersensitive (93)

Genes whose perturbation gives this phenotype (6):
- cdr-1 (CaDmium Responsive): (allele) WBPaper00041036
- pmk-1 (Mitogen-activated protein kinase pmk-1): (RNAi) WBPaper00031023
- sek-1 (Dual specificity mitogen-activated protein kinase kinase sek-1): (RNAi) WBPaper00031023
- tir-1 (ADP-ribosyl cyclase/cyclic ADP-ribose hydrolase;NAD(+) hydrolase tir-1;Sterile alpha and TIR motif-containing protein 1): (RNAi) WBPaper00031023
- mdt-15 (Mediator of RNA polymerase II transcription subunit 15): (allele) WBPaper00031850; (RNAi) WBPaper00031850
- nsy-1 (Mitogen-activated protein kinase kinase kinase nsy-1;mitogen-activated protein kinase kinase kinase): (RNAi) WBPaper00031023

Further genes annotated to more specific terms (98):
- daf-7 (Dauer larva development regulatory growth factor daf-7)
- T12D8.5 (uncharacterized protein)
- hsp-16.41 (Heat shock protein Hsp-16.41)
- mfsd-13.2 (Transmembrane protein 180)
- kgb-1 (GLH-binding kinase 1)
- K08A8.4 (ncRNA)
- fbxa-163 (F-box domain-containing protein)
- bcmo-2 (Beta,beta-carotene 9',10'-oxygenase)
- daf-3 (Smad protein daf-3)
- jnk-1 (Stress-activated protein kinase jnk-1)
- clec-210 (C-type lectin domain-containing protein)
- bcmo-1 (Beta,beta-carotene 9',10'-oxygenase)
- pud-4 (Up-regulated in Daf-2 domain-containing protein)
- T08E11.1 (FTH domain-containing protein)
- F40G12.13 (ncRNA)
- gst-9 (putative glutathione S-transferase 9)
- gst-19 (glutathione transferase)
- kel-8 (BACK domain-containing protein;BTB domain-containing protein;Kelch-like protein 8)
- F59B1.8 (CHK kinase-like domain-containing protein)
- F44E5.4 (Heat shock protein 70)
- B0024.4 (CUB_2 domain-containing protein)
- T16G1.6 (CHK kinase-like domain-containing protein)
- mul-1 (ShKT domain-containing protein)
- lipl-4 (Lipase lipl-4)
- mtl-2 (Metallothionein-2)
- T27E4.12 (ncRNA)
- age-1 (Phosphatidylinositol 3-kinase age-1)
- daf-12 (Nuclear hormone receptor HR3;Nuclear hormone receptor family member daf-12)
- W09D6.9 (ncRNA)
- hif-1 (Hypoxia-inducible factor 1;PAS domain-containing protein)
- oac-14 (Nose resistant-to-fluoxetine protein N-terminal domain-containing protein)
- msp-33 (Major sperm protein 33)
- cyp-13A5 (Putative cytochrome P450 CYP13A5)
- K09D9.1 (DUF4130 domain-containing protein)
- sup-39 (ncRNA)
- F40G12.14 (ncRNA)
- pals-3 (Protein containing ALS2cr12 (ALS2CR12) signature)
- numr-1 (PB1 domain-containing protein)
- cdr-4 (CaDmium Responsive)
- daf-11 (Receptor-type guanylate cyclase daf-11;guanylate cyclase)
- hcf-1 (Host cell factor homolog hcf-1)
- mrp-1 (ABC-type glutathione-S-conjugate transporter)
- cdf-1 (Cation diffusion facilitator family protein 1;Zinc transporter 1)
- vhp-1 (Tyrosine-protein phosphatase vhp-1;protein-tyrosine-phosphatase)
- gst-38 (glutathione transferase)
- T08G5.1 (Titin)
- pgp-5 (P-GlycoProtein related)
- taf-9 (Transcription initiation factor TFIID subunit 9)
- C29F7.2 (CHK kinase-like domain-containing protein)
- W01A11.1 (Epoxide hydrolase;Microsomal epoxide hydrolase)
- unc-75 (RRM domain-containing protein)
- sqst-3 (ZZ-type domain-containing protein)
- hmt-1 (Heavy metal tolerance factor 1)
- T27E4.11 (ncRNA)
- mek-1 (Dual specificity mitogen-activated protein kinase kinase mek-1)
- ugt-62 (UDP-glucuronosyltransferase)
- F44E5.5 (Heat shock protein 70)
- pals-12 (Protein containing ALS2cr12 (ALS2CR12) signature)
- mtl-1 (Metallothionein-1)
- C18D11.3 (Fcf2 domain-containing protein)
- comt-5 (O-methyltransferase)
- plpp-1.2 (Phosphatidic acid phosphatase type 2/haloperoxidase domain-containing protein;Phospholipid phosphatase homolog 1.2 homolog)
- daf-10 (Intraflagellar transport protein 122 homolog)
- ugt-1 (glucuronosyltransferase)
- hsp-16.2 (Heat shock protein hsp-16.2;SHSP domain-containing protein)
- cyp-33C5 (CYtochrome P450 family)
- T27E4.22 (ncRNA)
- clec-12 (C-type LECtin)
- msp-152 (Major sperm protein 152)
- pals-33 (Protein containing ALS2cr12 (ALS2CR12) signature)
- pcs-1 (Glutathione gamma-glutamylcysteinyltransferase)
- hsp-16.11 (Heat shock protein Hsp-16.1/Hsp-16.11)
- droe-8 (dietary restriction over expressed)
- mlk-1 (Mitogen-activated protein kinase kinase kinase mlk-1)
- ttm-1 (Zinc transporter ttm-1)
- msp-40 (Major sperm protein 19/31/40/45/50/51/53/59/61/65/81/113/142)
- R13H8.6
- T27E4.10 (ncRNA)
- hsp-16.1 (Heat shock protein Hsp-16.1/Hsp-16.11)
- mev-1 (Succinate dehydrogenase cytochrome b560 subunit, mitochondrial)
- hsp-90 (Heat shock protein 90)
- pgp-1 (Multidrug resistance protein pgp-1)
- daf-16 (Forkhead box protein O)
- F08B1.8 (ncRNA)
- clec-13 (C-type LECtin)
- K08A8.8 (ncRNA)
- F08H9.11 (ncRNA)
- cyp-13A4 (Putative cytochrome P450 CYP13A4)
- daf-2 (Insulin-like receptor subunit beta;Protein kinase domain-containing protein;receptor protein-tyrosine kinase)
- fbxa-158 (F-box domain-containing protein)
- ZC196.9 (G-protein coupled receptors family 1 profile domain-containing protein;G_PROTEIN_RECEP_F1_2 domain-containing protein)
- natc-1 (Protein MAK10 homolog)
- clec-15 (C-type LECtin)
- cyp-13A6 (Putative cytochrome P450 CYP13A6)
- F53H2.1 (Protein containing ALS2cr12 (ALS2CR12) signature;SH2 domain-containing protein)
- cyp-33C7 (CYtochrome P450 family)
- F42C5.3 (Protein containing ALS2cr12 (ALS2CR12) signature)
- F49H6.5 (GTP 3',8-cyclase)
